Organism: Bos taurus
Source: Gene Ontology annotations
Aspect: biological process
Evidence codes: IEA electronic annotation

Genes annotated directly (3):
- MLXIPL (MLX interacting protein like): involved in, IEA
- OGT (O-linked N-acetylglucosamine (GlcNAc) transferase): involved in, IEA
- KAT2B (lysine acetyltransferase 2B): involved in, IEA

GO term: positive regulation of transcription from RNA polymerase II promoter by glucose
Any process involving glucose that activates or increases the rate of transcription from an RNA polymerase II promoter.
Identifier: GO:0000432
Synonyms: up regulation of transcription from RNA polymerase II promoter by glucose; up-regulation of transcription from RNA polymerase II promoter by glucose; upregulation of transcription from RNA polymerase II promoter by glucose
Parent terms: is a regulation of transcription from RNA polymerase II promoter by glucose; is a carbon catabolite activation of transcription from RNA polymerase II promoter; is a positive regulation of transcription by glucose
